Organism: Mus musculus
Source: miEAA, miRPathDB GO Biological process mature

microRNAs (5):
- mmu-miR-151-3p
- mmu-miR-206-3p
- mmu-miR-3074-1-3p
- mmu-miR-378b
- mmu-miR-463-3p

microRNA set: peptide hormone secretion
